Organism: Homo sapiens
Source: Harmonizome dataset HMDB Metabolites of Enzymes
Set type: metabolite
Association: protein-metabolite associations by manual literature curation
Measurement: association by literature curation

Genes (80):
- PIGO (phosphatidylinositol glycan anchor biosynthesis class O)
- ATP11B (ATPase phospholipid transporting 11B (putative))
- PLCG2 (phospholipase C gamma 2)
- PLCE1 (phospholipase C epsilon 1)
- PISD (phosphatidylserine decarboxylase)
- ATP8A2 (ATPase phospholipid transporting 8A2)
- PLCD4 (phospholipase C delta 4)
- PIGM (phosphatidylinositol glycan anchor biosynthesis class M)
- PLSCR2 (phospholipid scramblase 2)
- PTDSS2 (phosphatidylserine synthase 2)
- PLTP (phospholipid transfer protein)
- PIGS (phosphatidylinositol glycan anchor biosynthesis class S)
- PIGQ (phosphatidylinositol glycan anchor biosynthesis class Q)
- PIGF (phosphatidylinositol glycan anchor biosynthesis class F)
- CAVIN2 (caveolae associated protein 2)
- PTEN (phosphatase and tensin homolog)
- PLSCR4 (phospholipid scramblase 4)
- PLA1A (phospholipase A1 member A)
- PIK3CB (phosphatidylinositol-4,5-bisphosphate 3-kinase catalytic subunit beta)
- PLCZ1 (phospholipase C zeta 1)
- PLCD1 (phospholipase C delta 1)
- PLCG1 (phospholipase C gamma 1)
- ATP8B4 (ATPase phospholipid transporting 8B4 (putative))
- PITPNM1 (phosphatidylinositol transfer protein membrane associated 1)
- ATP8B3 (ATPase phospholipid transporting 8B3)
- PIGH (phosphatidylinositol glycan anchor biosynthesis class H)
- PTDSS1 (phosphatidylserine synthase 1)
- PLCXD2 (phosphatidylinositol specific phospholipase C X domain containing 2)
- ATP10D (ATPase phospholipid transporting 10D (putative))
- PITPNA (phosphatidylinositol transfer protein alpha)
- PIGZ (phosphatidylinositol glycan anchor biosynthesis class Z (Gwada blood group))
- PREX1 (phosphatidylinositol-3,4,5-trisphosphate dependent Rac exchange factor 1)
- PLCB4 (phospholipase C beta 4)
- INPP5D (inositol polyphosphate-5-phosphatase D)
- PLCXD1 (phosphatidylinositol specific phospholipase C X domain containing 1)
- PLSCR1 (phospholipid scramblase 1)
- PITPNM3 (PITPNM family member 3)
- PIK3CG (phosphatidylinositol-4,5-bisphosphate 3-kinase catalytic subunit gamma)
- PIGY (phosphatidylinositol glycan anchor biosynthesis class Y)
- ATP9A (ATPase phospholipid transporting 9A)
- ATP11A (ATPase phospholipid transporting 11A)
- PLCD3 (phospholipase C delta 3)
- PIGA (phosphatidylinositol glycan anchor biosynthesis class A)
- PIGT (phosphatidylinositol glycan anchor biosynthesis class T)
- PIGB (phosphatidylinositol glycan anchor biosynthesis class B)
- PITPNM2 (phosphatidylinositol transfer protein membrane associated 2)
- PITPNC1 (phosphatidylinositol transfer protein cytoplasmic 1)
- TPTE2 (transmembrane phosphoinositide 3-phosphatase and tensin homolog 2)
- PIGC (phosphatidylinositol glycan anchor biosynthesis class C)
- PLSCR3 (phospholipid scramblase 3)
- ACAP1 (ArfGAP with coiled-coil, ankyrin repeat and PH domains 1)
- ASAP1 (ArfGAP with SH3 domain, ankyrin repeat and PH domain 1)
- ATP8B1 (ATPase phospholipid transporting 8B1)
- PLCB3 (phospholipase C beta 3)
- PIK3CA (phosphatidylinositol-4,5-bisphosphate 3-kinase catalytic subunit alpha)
- PIGX (phosphatidylinositol glycan anchor biosynthesis class X)
- PIGL (phosphatidylinositol glycan anchor biosynthesis class L)
- PIP4P2 (phosphatidylinositol-4,5-bisphosphate 4-phosphatase 2)
- ATP10B (ATPase phospholipid transporting 10B (putative))
- PLCXD3 (phosphatidylinositol specific phospholipase C X domain containing 3)
- PIGW (phosphatidylinositol glycan anchor biosynthesis class W)
- ATP10A (ATPase phospholipid transporting 10A (putative))
- PLCH2 (phospholipase C eta 2)
- PITPNB (phosphatidylinositol transfer protein beta)
- PLCB1 (phospholipase C beta 1)
- ATP8A1 (ATPase phospholipid transporting 8A1)
- PIGN (phosphatidylinositol glycan anchor biosynthesis class N)
- PLCB2 (phospholipase C beta 2)
- PLCH1 (phospholipase C eta 1)
- PLEKHA8 (pleckstrin homology domain containing A8)
- PLSCR5 (phospholipid scramblase family member 5)
- PIK3C3 (phosphatidylinositol 3-kinase catalytic subunit type 3)
- PIK3CD (phosphatidylinositol-4,5-bisphosphate 3-kinase catalytic subunit delta)
- PIGV (phosphatidylinositol glycan anchor biosynthesis class V)
- ATP8B2 (ATPase phospholipid transporting 8B2)
- PIGU (phosphatidylinositol glycan anchor biosynthesis class U)
- ATP11C (ATPase phospholipid transporting 11C (ATP11C blood group))
- PIP4P1 (phosphatidylinositol-4,5-bisphosphate 4-phosphatase 1)
- PIGG (phosphatidylinositol glycan anchor biosynthesis class G (EMM blood group))
- INPPL1 (inositol polyphosphate phosphatase like 1)

Gene set: PI(18:0/18:0)
Link: http://www.hmdb.ca/metabolites/HMDB09808
